Compounds and their targets, Probes & Drugs
Organism: Homo sapiens

PD020658: NOS2 (inhibitor); TH (inhibitor)
PD008035: NOS2 (inhibitor; biochemical pActivity 6.05); NOS1 (inhibitor; biochemical pActivity 6.07); NOS3 (inhibitor; biochemical pActivity 5.96)
AR-C133057XX: NOS2 (inhibitor; biochemical pActivity 7.13); NOS1 (inhibitor; biochemical pActivity 5.2)
AR-C102222: NOS2 (inhibitor; biochemical pActivity 7.43; cellular pActivity 6.68); NOS1 (inhibitor; biochemical pActivity 6.12; cellular pActivity 6.08); KCNH2 (biochemical pActivity 7.0)
Nona-arginine: NOS2 (modulator)
ALT-2074: NOS2 (modulator)
Azonan-(2Z)-ylideneamine: NOS3 (biochemical pActivity 4.05); NOS2 (biochemical pActivity 5.01); NOS1 (biochemical pActivity 5.17)
PD180105: NOS3 (biochemical pActivity 4.11); NOS2 (biochemical pActivity 6.3); NOS1 (biochemical pActivity 5.92)
Azocan-(2Z)-ylideneamine: NOS3 (biochemical pActivity 4.23); NOS2 (biochemical pActivity 5.0); NOS1 (biochemical pActivity 5.0)
PD005299: NOS3 (biochemical pActivity 4.24); NOS1 (biochemical pActivity 4.7); NOS2 (biochemical pActivity 6.43)
[1,4]Oxazepan-(5E)-ylideneamine: NOS3 (biochemical pActivity 4.37); NOS1 (biochemical pActivity 4.9); NOS2 (biochemical pActivity 4.89)
Hexahydro-pyrrolizin-(3E)-ylideneamine: NOS3 (biochemical pActivity 4.48); NOS1 (biochemical pActivity 5.02)
Pyrrolidin-(2Z)-ylideneamine: NOS3 (biochemical pActivity 4.69); NOS1 (biochemical pActivity 4.86); NOS2 (biochemical pActivity 4.98)
nNOS-IN-1: NOS3 (biochemical pActivity 4.89); NOS1 (biochemical pActivity 5.6); NOS2 (biochemical pActivity 5.24)
PD178010: NOS3 (biochemical pActivity 4.9); NOS1 (biochemical pActivity 6.61); NOS2 (biochemical pActivity 6.73)
[1,4]Thiazepan-(3E)-ylideneamine: NOS3 (biochemical pActivity 4.98); NOS1 (biochemical pActivity 5.55); NOS2 (biochemical pActivity 5.92)
PD178829: NOS3 (biochemical pActivity 5.04); NOS1 (biochemical pActivity 5.85); NOS2 (biochemical pActivity 4.34)
PD181112: NOS3 (biochemical pActivity 5.06); NOS1 (biochemical pActivity 6.21); NOS2 (biochemical pActivity 5.92)
[1,3]Oxazinan-(2E)-ylideneamine: NOS3 (biochemical pActivity 5.09); NOS1 (biochemical pActivity 5.43); NOS2 (biochemical pActivity 5.75)
(5-Imino-[1,4]thiazepan-3-yl)-methanol: NOS3 (biochemical pActivity 5.22); NOS2 (biochemical pActivity 5.96); NOS1 (biochemical pActivity 5.57)
PD182568: NOS3 (biochemical pActivity 5.26); NOS1 (biochemical pActivity 5.62); NOS2 (biochemical pActivity 4.64)
PD178104: NOS3 (biochemical pActivity 5.26); NOS1 (biochemical pActivity 6.28); NOS2 (biochemical pActivity 6.28)
PD181466: NOS3 (biochemical pActivity 5.3); NOS1 (biochemical pActivity 5.75); NOS2 (biochemical pActivity 6.09)
PD185685: NOS3 (biochemical pActivity 5.33); NOS2 (biochemical pActivity 5.51); NOS1 (biochemical pActivity 6.51)
PD085046: NOS3 (biochemical pActivity 5.34); NOS1 (biochemical pActivity 6.0); NOS2 (biochemical pActivity 7.7)
PD216941: NOS3 (biochemical pActivity 5.44); NOS1 (biochemical pActivity 5.7); NOS2 (biochemical pActivity 4.84)
PD007523: NOS3 (biochemical pActivity 5.46; cellular pActivity 5.46); NOS1 (biochemical pActivity 7.46); NOS2 (biochemical pActivity 5.3; cellular pActivity 5.3)
PD182277: NOS3 (biochemical pActivity 5.58); NOS1 (biochemical pActivity 6.1); NOS2 (biochemical pActivity 6.7)
PD181481: NOS3 (biochemical pActivity 5.75); NOS1 (biochemical pActivity 6.05); NOS2 (biochemical pActivity 5.82)
PD182716: NOS3 (biochemical pActivity 5.84); NOS2 (biochemical pActivity 7.24); NOS1 (biochemical pActivity 6.29)
PD181380: NOS3 (biochemical pActivity 5.96); NOS1 (biochemical pActivity 6.23); NOS2 (biochemical pActivity 6.51)
PD218532: NOS3 (biochemical pActivity 6.0); NOS2 (biochemical pActivity 6.0); NOS1 (biochemical pActivity 6.0)
NG-Nitro-L-arginine: NOS3 (biochemical pActivity 6.14); NOS1 (biochemical pActivity 6.21); NOS2 (biochemical pActivity 5.37)
PD182569: NOS3 (biochemical pActivity 6.28); NOS2 (biochemical pActivity 7.7); NOS1 (biochemical pActivity 7.1)
PD180305: NOS3 (biochemical pActivity 6.3); NOS2 (biochemical pActivity 5.12); NOS1 (biochemical pActivity 6.3)
[1,4]Oxazepan-(3E)-ylideneamine: NOS3 (biochemical pActivity 6.35); NOS1 (biochemical pActivity 6.8); NOS2 (biochemical pActivity 6.8)
PD050547: NOS3 (biochemical pActivity 6.66); NOS1 (biochemical pActivity 7.25); NOS2 (biochemical pActivity 7.43)
PD005701: NOS3 (biochemical pActivity 7.1); NOS2 (biochemical pActivity 7.4); NOS1 (biochemical pActivity 7.1)
PD119381: NOS3 (biochemical pActivity 7.35); NOS2 (biochemical pActivity 6.96); NOS1 (biochemical pActivity 7.0)
PD217278: NOS3 (cellular pActivity 6.09); NOS2 (cellular pActivity 6.06); NOS1 (cellular pActivity 6.28)
